Aquimarina amphilecti: curated Gene Ontology annotations
Source: UniProt-GOA
Evidence codes: EXP inferred from experiment

NADP+ nucleosidase activity (molecular function, GO:0050135)
- SAMN04487910_4078 (3' cyclic ADP-D-ribose synthase AaTIR): enables, EXP PMID:36048923
